Organism: Homo sapiens
Source: Enrichr
Each entry lists genes read from a pathway figure of a published paper.

SALL2, BAD, DNMT3B, PLP2, TGFBI, PTEN, DEPTOR, MTOR (PMC7426728 F2)
TLR2, MYD88, TLR8, TLR7, TLR4, TLR3 (PMC4870363 F1)
GLS2, CDKN1A, SLC7A11, SAT1, NOX1, DPP4 (PMC7969743 F3)
PPARA, UBC, MMP1, CPT2, ILK, LPL, UCP1, MMP1A (PMC4872230 F5)
CD40, CD163, ARG1, CXCR4, IFNG, CCR7, MMP9, ATG5 (PMC6956866 F3)
CASP8, GSK3B, CASP9, FAS, CASP3, TYR (PMC4872542 F9)
TDO2, QPRT, KYNU, ACMSD, KMO, IDO1, IDO2 (PMC4872729 F2)
ZEB1, IL32, SOX2, STAT3, CDH1, NANOG, BMI1 (PMC4872787 F6)
NCOR1, PPARA, PARP2, CDK1, CD38, SIRT1, FOXO1, HIC1 (PMC4872805 F1)
C4B, CD28, C4A, C2, C3 (PMC4571158 F2)
TPI1, ENO1B, AOX1, PGK1, ENO1, MDH1, FBP1, ACO1 (PMC3930904 F1)
IL1B, TRA, FASN, TNF, IL18, CYP7A1 (PMC4874878 F6)
CDC42SE1, TCEA1, DUSP9, ZNF675, EDAR (PMC4875670 F2)
SMAD3, SMAD2, SMAD5, SMAD1, SOX9, RUNX2 (PMC4875828 F1)
SSB, RAD51, ATM, BRCA1, BRCA2, ATR (PMC5595129 F1)
FGR, CEACAM3, SRC, CARD9, BCL10, HCK (PMC7026191 F3)
PARP12, TIA1, XRN1, G3BP1, PARP1, PARN, PARP15, PARP14 (PMC6383445 F2)
EPO, IL6, PIM1, STAM, CBL, IL3, IL2 (PMC4878077 F5)
CAD, LAMP2, LAMP1, M6PR, BAX, BID (PMC4879098 F1)
LYN, SRC, BRAF, FYN, SOD3, HCK (PMC4880707 F1)
LATS2, LATS1, TAFAZZIN, MST1, AAK1 (PMC4880841 F1)
SRC, EGF, ADAM17, ADAM12, ADAM10, EGFR (PMC4881529 F4)
NOTCH2, NSD1, PDE4DIP, ATP10B, MMUT (PMC4881561 F4)
LDHD, G6PC1, RPE, GLYAT, CS (PMC4882250 F5)
JUND, SRC, EGF, GNRHR, BAX, GNRH2, BRCA1, EGFR (PMC5543040 F1)
SMAD3, LATS1, SMAD2, AREG, HBEGF, CCN2, EGFR (PMC4884112 F8)
IL1B, IL6, KYNU, GFAP, IDO2 (PMC4884395 F1)
CD164, TGFB2, CXCR4, MMP9, HIF1A, MSC, CXCL16 (PMC4885164 F1)
IL4, CCL22, SYK, CD14, MMP9, TLR4, RAF1 (PMC4560409 F8)
ELF3, PRR7, COP1, ELF4, WAS, PRR9, CLOCK (PMC3614443 F1)
EGF, GDNF, BDNF, MSC, NGF, TLR4, TLR3 (PMC4885841 F6)
MB, SAG, CTCF, GLI2, FANCE, GLI3 (PMC4887206 F6)
NEDD8, RBX1-PS, MAP3K5, RBX1, SKP1, FBXO21 (PMC4887211 SF9 1)
CYLD, TRADD, FADD, MLKL, BID (PMC4887335 F1)
PLN, RNH1, PLSCR1, FST, MDM2 (PMC4888354 F3)
SRC, IRS1, PTEN, TSC2, TSC1, GRB2 (PMC4888568 F1)
ERCC1, RAD51, POLE, RAD52, MRE11, RTEL1 (PMC4888836 F1)
RHO, E2F4, HRAS, MCM7, GRB2 (PMC4889241 F4)
CD86, CD83, CD80, CREM, NFATC1 (PMC4889573 F2)
MAX, JUN, MYC, FOS, PTEN, MTOR (PMC4889588 F1)

Collection: PFOCR Pathways 2023
